SFN (Homo sapiens): relations recorded in MSigDB transcription factor motif sets

SFN has its expression controlled by BACH2; FOXN1; HOXA4; JUN; LEF1; NKX2-1; PAX4; TCF3; VSX1.